# ribosomal large subunit binding

Organism: Mus musculus
Source: Gene Ontology annotations
Aspect: molecular function
Evidence codes: IBA biological aspect of ancestor; IEA electronic annotation; IPI physical interaction; ISO sequence orthology; ISS sequence or structural similarity

Binding to a large ribosomal subunit.

Genes annotated directly (12):
- Cpeb2 (cytoplasmic polyadenylation element binding protein 2): enables, ISS; ISO
- Dhx33 (DEAH-box helicase 33): enables, IEA; ISO
- Eif1a (eukaryotic translation initiation factor 1A): enables, ISO
- Eif6 (eukaryotic translation initiation factor 6): enables, IBA; IEA
- Gtpbp6 (GTP binding protein 6 (putative)): enables, ISO
- Ltn1 (listerin E3 ubiquitin protein ligase 1): enables, IBA
- Mrrf (mitochondrial ribosome recycling factor): enables, IBA
- Nemf (nuclear export mediator factor): enables, IBA; IEA; ISO
- Nmd3 (NMD3 ribosome export adaptor): enables, IEA; ISO; IBA
- Npm1 (nucleophosmin 1): enables, IEA; ISO PMID:18809582
- Ola1 (Obg-like ATPase 1): enables, IEA
- Rbm3 (RNA binding motif (RNP1, RRM) protein 3): enables, IPI with Rpl4 (has input Rpl4) PMID:15684048; IBA

Genes annotated directly: enables, ISS; IEA; ISO (4):
Mtres1 Mtrfr Zfp574 Cpsf6

Further genes annotated to more specific terms (10):
Gm55359, Gtpbp10, Malsu1, Mpv17l2, Mrm2, Mterf4, Mtg2, Ndufab1, Nsun4, Smim26

Identifier: GO:0043023
Parent terms: is a ribosome binding
Child terms with annotated genes: mitochondrial large ribosomal subunit binding (11)
